Organism: Mus musculus
Source: miEAA, GO Annotations indirect mature

microRNAs (45):
- mmu-miR-24-3p
- mmu-miR-380-3p
- mmu-miR-3112-5p
- mmu-miR-340-5p
- mmu-miR-298-5p
- mmu-miR-145a-5p
- mmu-miR-17-5p
- mmu-miR-181a-5p
- mmu-miR-7b-5p
- mmu-miR-125b-5p
- mmu-miR-219a-5p
- mmu-miR-1958
- mmu-miR-15a-5p
- mmu-miR-362-5p
- mmu-miR-669a-3-3p
- mmu-miR-3473c
- mmu-miR-669a-3p
- mmu-miR-5134-5p
- mmu-miR-425-5p
- mmu-miR-1199-5p
- mmu-miR-376b-3p
- mmu-miR-1264-3p
- mmu-miR-34b-5p
- mmu-miR-511-5p
- mmu-miR-9-5p
- mmu-miR-330-5p
- mmu-miR-30e-5p
- mmu-miR-297a-5p
- mmu-miR-5113
- mmu-miR-466i-3p
- mmu-miR-326-3p
- mmu-miR-1896
- mmu-miR-876-5p
- mmu-miR-301b-3p
- mmu-miR-532-5p
- mmu-miR-329-3p
- mmu-miR-3069-5p
- mmu-miR-546
- mmu-miR-541-5p
- mmu-miR-3079-5p
- mmu-miR-709
- mmu-miR-362-3p
- mmu-miR-194-5p
- mmu-miR-669o-3p
- mmu-miR-26a-5p

microRNA set: membrane fission (GO:0090148)
